myoblast differentiation
Canis lupus familiaris, Gene Ontology annotations

The process in which a relatively unspecialized cell acquires specialized features of a myoblast. A myoblast is a mononucleate cell type that, by fusion with other myoblasts, gives rise to the myotubes that eventually develop into striated muscle fibers.

Identifier: GO:0045445
Synonyms: myoblast cell differentiation
Parent terms: is a cell differentiation; part of muscle structure development
Child terms with annotated genes: myoblast fate commitment (2); myoblast development (1); cardiac muscle cell myoblast differentiation (5)
Aspect: biological process
Evidence codes: IEA electronic annotation

Genes annotated directly: involved in, IEA (6):
DDX17, HINFP, MAML1, MAPK12, PLEC, PLEKHM3

Further genes annotated to more specific terms (8):
NOTCH1, EPAS1, MYOCD, SDC1, TCF7L2, GREM1, SRF, TBX2
